Set: abnormality of nervous system morphology
Species: Homo sapiens
Database: Harmonizome dataset GWASdb SNP-Phenotype Associations
Description: A structural anomaly of the nervous system. (Human Phenotype Ontology, HP_0012639)
Link: http://jjwanglab.org/gwasdb/gwasdb2/gwasdb2/go_trait/HP:0012639
Set type: phenotype
Association: gene-phenotype associations by manual GWAS curation
Measurement: genetic association by data aggregation from genome-wide association and other genetic association studies

Genes (1634):
TOMM40, APOC1, NECTIN2, APOE, CDKN2B-AS1, CYP19A1, CNTNAP2, HLA-DRA, TRIM65, MYO16, CNTN4, ADAM32, GMDS, CLU, LRP1B, SPON1, CR1, CASC15, NOTCH4, SOX5, CDH13, PTPRT, SETBP1, TRIM47, BARD1,
ADARB2, TNPO3, PDE8B, HLA-DPA1, CSMD1, CDKAL1, MPDU1, CNNM2, SENP3, ITPR2, KCNMA1, TRPM1, GPC6, MACROD2, DCC, FRMD4A, PDCD11, GLIS3, PTPRD, CNTN5, TERT, CNTNAP5, LOC285692, TMPRSS15, APBB2,
WBP2, DLG2, ABCA7, HMGA2, GRM7, MTHFD1L, SLIT3, EXOC3L2, BCAS3, DOCK1, PRDM16, PRKN, XKR4, HACE1, STK32B, FMN2, SLC25A24, FHOD3, FARP1, KIF26B, LOC100128714, LRRC4C, GPC5, LMO1, ASIC2,
TNR, FGD4, WNT16, SHB, FAM3C, DAB1, HDAC9, ADCY2, LUZP2, OPCML, CDKN2B, ARMC9, RBMS3, PLCB1, SDK1, KANSL1, KCNIP4, PITRM1, SORL1, C9orf72, LRRC20, PTGDR, RBFOX1, AGBL1, MS4A6A,
MLLT10, PPP1R37, UNC13A, CADPS2, NRXN3, CPED1, THSD7A, CDH4, BCL3, NKAIN2, PTK2B, ZFHX3, ERBB4, CHL1, EPHA5, MAGI1, ATXN1, TIAM1, STAT4, TACC2, PICALM, PLXNA2, FMNL2, FHDC1, GALNT17,
ARHGAP24, ANKRD55, CTNNA3, CFHR3, AGER, LRRTM4, ZMIZ1, ST3GAL3, KCTD8, NKAIN3, CCDC3, LIN28B, IGSF21, ZNF423, CACNA2D1, KCNK2, STARD13, DPP10, KIRREL3, LARGE1, BRINP3, RORA, DLGAP1, TREM2, TGM6,
ADAMTS16, FHIT, CACNA2D3, GRIN2B, SORCS2, DPYD, BCAM, ALDH2, RTEL1, GLIS1, SLC24A3, LINGO2, CACNB2, DBT, PCDH11X, EXOC4, EFEMP1, RYR3, ADGRB3, ZFYVE28, ARNT2, DGKI, ADAMTS9-AS2, CHN2, SLC35A3,
FBF1, GRM5, SLC9A9, NPAS3, PLPP4, PDZD2, PRKCA, ABLIM1, FRMD6, TENM4, CDH23, IL1R2, MRPL38, LIPC, PRUNE2, ARHGEF10, MOB3B, CP, DMXL1, ATP8B4, NT5C2, NAV2, TEK, KIAA0040, PMF1,
EGFR, UNC13D, PRKG1, COL18A1, CELSR1, COL25A1, ZNF536, NCAM1, LTBP2, MSRB3, PHLDB1, CD2AP, TRPC4AP, ATP8B1, CARMIL1, BZW2, NALF1, DISC1, MTHFD1, NFIB, RYR2, MPZL1, GAB2, NEDD4, RAP1GAP2,
PALM2AKAP2, SYNE3, ACOX1, LRIG1, NXPH1, SHROOM3, TGFBR2, PRDM11, ARAP2, WDFY2, GRIK4, PRRC2A, ATXN7L1, CALHM1, AMZ2P1, UBE2A, SPAG16, LIMS2, DCLK1, AGBL4, PARVB, SNX29, PCSK6, SH3TC2, STAT6,
PLD5, FBXW8, CSMD2, MSH5, EDEM2, KCNG2, VSNL1, ST6GAL1, NIN, DSCAML1, BIN1, NRXN1, PIKFYVE, NALCN, ADAMTS18, HECW1, FRMD8, CACNB1, CPAMD8, ZFP64, PPP1R36, PSORS1C1, ZCWPW1, PCNX1, TG,
LEPROTL1, GPM6A, SEMA5A, FOXP2, GALNT18, COL14A1, TMEM132C, PITPNC1, PRMT8, XPNPEP1, SMAD3, PREX1, CACNA1G, F5, MAPT, KCNQ3, PLA2G4A, FGF14, UGT1A10, TRMT13, BCAN, LPP, IQGAP2, ESRRG, SYNE1,
RASGRF2, FOXO3, CSMD3, SLC39A11, SUSD2, SASH1, DHX57, ABCC1, AGMO, GEMIN6, MAP3K1, SPP2, MAST4, TMEM132D, ANK1, SLC71A1, STX2, SGCD, SLCO3A1, SAMD3, GNG12, SLC25A44, TNXB, HSD17B12, CAMK2D,
ZNF385B, CD247, TACR1, ANO3, TRIO, CACNA1E, ICA1L, FTO, GNA13, ASAP1, TRAF3, KIAA1549, NCOA2, FAM120A2P, NCK2, CPNE4, DSCAM, EYA1, ESRRB, TMEM181, PDZRN4, KAZN, TNIK, ARHGAP44, TANC2,
CALCRL, PPM1H, DNAH9, RIMS1, DDAH1, SLIT2, PIGL, STXBP6, TNIP1, GNL3, CMTM8, ITPR3, PTPRZ1, PARD3B, NKPD1, PCGF6, SLC24A4, GPCPD1, AK5, PSMF1, ITPRID1, HLA-DPB1, LOC253573, RMDN2, MYO6,
PALLD, PRKAB1, CREB3L2, COL27A1, CAPN13, JARID2, ACOXL, SEMA6D, ADRA1A, SRGAP3, COLGALT2, SH3PXD2A, SVIL, SRSF7, CARF, SPHKAP, FERMT2, SHANK2, AK9, KRT18P55, UNC13C, GALM, SLC25A26, FGF12, WASF3,
SUSD3, RHBDD1, GALNS, CTNNA2, EDNRA, MGMT, PDE7B, SAP30L, CELF1, FAM13A, COL4A4, CACNA1C, AMPH, DNM1L, CAMTA1, GRID1, KCNH1, LOC100505718, ABTB3, IGSF5, NELL1, PEX14, TMTC2, SNTG1, PDE4B,
ZNF804B, ARSG, CELF2, MCC, SGCZ, PPP1R14C, NCKAP5, MMAB, NHSL1, FAM194C, SLC22A4, ERI3, PARVA, WIPI1, ANO2, GALNT13, EPHB1, CLMN, LHFPL6, RNF213, KIFAP3, ADAMTS6, AUTS2, ABCC13, BCAT1,
SNRPN, L3MBTL4, UBE3B, KCNB1, NRG2, PVR, LRFN2, RAB5B, KCTD10, THRB, TOX2, MICAL2, MAP3K20, CASS4, ROBO2, PARVG, UPF2, SLC35F3, AGAP1, LTBP1, SULF1, SMYD3, IL1RAPL1, GRIK2, ABCA9,
TENM2, ARHGAP26, BOLL, GYS1, ATP2B2, DPH6, GARIN1B, RAPGEF4, TGFA, NAALADL2, KCNK17, SPTB, TBX15, PGCKA1, PSD3, MARCHF1, CRADD, ALCAM, GCFC2, CCDC73, HIVEP3, PPP1R16B, GABRA3, SSBP3, GALNTL6,
INSC, MED13L, TRPC4, DOCK8, PLEKHA7, HS3ST4, DOK6, LSP1, LOC100506272, AKAP12, CA10, WDFY3, LHCGR, NGEF, NTM, VWA3B, RBFOX3, PCDH15, COBLL1, CEP128, EXT1, NDUFAF6, SP6, MSRA, ADGRL3,
ASPA, CAMK1D, CAST, NUP62, CTIF, MECOM, GLI2, KSR2, CNNM1, PTPRM, FMN1, ASTN2, MOBP, EMC1, UPP2, ANKRD29, BABAM2, FRMPD4, COL4A2, RAB3C, MALRD1, DIAPH2, WWOX, CCDC125, ZNF618,
PDK1, IQCE, CC2D2A, MS4A4E, TSPAN18, PLXDC2, OLA1, GABBR2, LHFPL3, ANXA13, MBD5, HSPA1L, DNAH12, WIF1, PIK3C2G, ABCC4, MYO18B, KDM4C, SNX10, FBXO5, TAFA1, CDK14, MDGA2, MYO10, RAB20,
GLT8D2, UNQ6494, PPP2R2C, PCDHGB4, WDR41, AFF1, EFNA5, CYCS, ENTREP2, BANK1, BNC2, DNAH5, SOBP, PHF21A, IGFN1, CENPF, GRM8, SORBS2, ADAMTS17, PXDNL, WHR1, CCSER1, SYN3, TMEM105, PRKAG2,
SGPP2, INTS7, GRIA1, CTBP2, ARL6IP6, OSBPL1A, MKLN1, SHISA6, RPSAP52, SLC4A8, GABRG3, PPP1R3B, CENPV, SPPL2A, DPP4, TAF4, ATP2A3, ELOVL7, HLA-DQB2, SARM1, SMARCA2, ATP10A, THSD7B, RSRC1, NEK2,
ZHX2, SLC6A1, MED16, PAPPA2, SLC5A4, ERN1, TRIP4, SCIMP, VAT1L, ANO4, MGST2, IPPK, TRAF5, DTD1, ADGRF5, TTC3, PHF20L1, PFKP, SGSM1, SLC16A7, UNC5C, KIAA0513, KCNC1, ST18, DCHS2,
PRKCH, SACM1L, TGFBR3, CPZ, XPO4, TANC1, ACSL1, BOK, AP2A2, STK36, SPSB4, ZDHHC13, SIMC1, LRAT, MTUS2, CLPTM1, GRIP1, DDX4, SLC24A2, CAPG, SUN3, GLDN, ARHGAP20, ABHD2, NCS1,
SQSTM1, IMPA2, LAMA3, UBE2Z, GRID2, CLEC16A, ACOT11, GLYATL3, MEGF10, SPTLC3, PRRC2C, SCN8A, CCDC83, CES1, FBXO15, VPS13B, GRB10, ARHGEF2, ADGB, ELMO1, SSBP2, SLC1A7, CCDC134, TIMM21, SLC35F1,
C7orf57, TRIM27, FLVCR1, NUDT14, CDC45, MCM8, NAA40, IKZF1, TSBP1, LOC100379224, EEF1DP3, CFAP263, TDRD10, CIMAP2, PITPNA, LOC390956, TTC27, NR6A1, RELN, IFRD1, MROH8, SLC4A1AP, ZBP1, VPS37A, PLEKHG1,
CAMK4, CIT, PLXNA4, A2ML1, PDGFRL, LRCH1, APOC4, UTP20, CD93, MIR205HG, PTCD3, TRAPPC11, CDON, LIMK2, ADAMTS12, MEF2C, CELA2A, MAGI2, BET1L, CCDC81, AFG2A, PROP1, DUSP16, IL6R, CDH20,
HPCAL1, EML1, EPHA1, EPS15L1, STAR, BICD1, STK24, SELL, TMEM196, IFNGR1, ADCK1, AKAP6, CALCOCO2, MINDY4, CYP7B1, CFAP45, GDA, ZNF532, IL31RA, DOK5, DNAH7, GPATCH2L, RIN3, IFT74, ZNF320,
LINC03122, PTPRF, PIK3AP1, CNOT2, KDM4A, MARK2, LRRC69, COL8A1, TLE1, HCN4, MDK, STUM, DIAPH3, DOCK4, UGGT2, TMEFF2, ABCA12, RAC2, USP10, POLN, APBA2, SUSD1, CRBN, CLEC12B, RPN2,
PHC1, C8orf34, PIWIL1, ADCY8, FNDC3B, IGF2R, PCSK5, FAM149A, SLC71A2, KAT2B, CUBN, ARSB, ADAM23, SLC2A9, FIG4, CLSTN2, PHLPP2, TMEM71, ANKS1B, NT5C1A, BASP1-AS1, ZFPM1, MXI1, STK11, LINC00189,
CHD6, MORN2, IL22RA2, ADAMTS2, PROX1-AS1, ZNF224, DIP2C, RSPO2, ADGRG1, UMODL1, NAV1, SLC18A1, PPARGC1B, USP35, TPTE2P1, ADAM17, ZNF197, KLF12, PUM3, ZNF366, OSBPL10, SGK1, CRLS1, RELB, CORT,
CSGALNACT1, SLC28A1, EFR3A, MPP7, KCNIP1, SPAM1, MAL2, SNRNP48, SLC5A9, HEATR5B, OPRD1, BTLA, CPNE8, SVBP, RETREG1, LINC00474, CHRM2, RHBG, LOC100652824, SREBF2, TPRXL, CDH18, CHAMP1, TBC1D22A, MARCHF10,
GEMIN7, IFI44L, DYSF, RLF, LRP1, TAFA5, CEP44, RASSF5, PPP3CA, ZNF534, LINC03033, CREB1, PKD1L1, NXN, PTK2, NLRP9, MORC3, RGS13, PPP1R11, RNFT2, DDX31, MS4A2, SLC2A5, OGFRL1, MLF2,
SLC6A17, ADAMTS9, AKT3, ANO10, TRPM7, GID8, RASGRP4, ANKRD62P1-PARP4P3, CYP2R1, CYP7A1, BRPF3, CYP4Z2P, MCUB, DOCK9, CYP4F11, SLC25A45, ESR2, NPHP3, NRG3, SLC12A8, TNRC6C, SAMSN1, BNIP2, SYN2, IQSEC3,
TRIM15, MS4A4A, PPT2, CDHR1, DDR2, YAE1, ABCA4, DGCR2, CNDP2, ELAVL4, N4BP2L2, CERS3, WDR88, ELAVL2, NHLRC2, CRHBP, STIM2, TIMP2, GALNT14, IL34, NCOR2, PZP, SGCG, ZNF608, SLC39A10,
DGKQ, MAN1B1, FYB2, LRRC39, ASCC3, BRMS1L, TESC, LOC146513, PHACTR1, HDDC2, PDE4D, ATP6V0A4, HHAT, CASP6, ZMYND15, PLEKHM1, SPIDR, EGFLAM, SCN2A, DRC8, NWD1, CTTNBP2, ANO6, GRM1, POPDC1,
ELK3, ARHGEF38, RGS12, PAK4, TAFA4, ZNF385D, CPS1, BICRAL, TAS1R2, PRKCE, TTYH1, MGLL, PPFIA4, BCAR1, PPM1B, AEN, GAD2, LOC100507195, TMCO5B, OTOG, DRD1, CFAP57, ZRANB1, TLR10, VAMP3,
CASQ1, CDC42BPA, SELENBP1, BTNL2, ALLC, STK4, SLCO1B1, ADRB2, RPS6KA2, CYP4B1, EFCAB14, CAP2, MISP, ALKBH6, ATP7B, BCL2L2, CDH9, SASS6, CALM1, RPRD2, XYLT1, SLC25A14, LRPPRC, FER1L4, DGCR8,
ITGA9, UBA2, CLIP3, CREB3L1, DCAKD, LOC645177, CD1E, SRGAP1, NEDD9, EPHA6, ARMC3, IPO13, MYLK4, RBM20, RALGAPA1, LRIT2, SEMA5B, WDR1, TEX38, TANGO2, TNFRSF11A, EPAS1, SCN3A, FOXN3, SLC8A2,
UTP14C, PTPRN2, RFX2, POTEA, WWC1, NR5A2, PCNX2, SKIC2, LOC100652894, PNLIP, ARHGAP27, SUGCT, SCARB1, C4orf17, PAK5, SCEL, FLJ33534, OTUD7A, PIEZO2, ABCC10, TAF5, MIS18A, ITPA, MAP4K3, CTDSPL,
ACSL4, LOC440040, CYB561, BMP5, GLCCI1, PTPRO, DACT3, PAQR5, GPA33, CCN4, DCHS1, CD86, ALG11, ACTN1, SIM2, LOC729911, RANBP1, MEGF11, ATP5MK, REPS1, TCEA1, APLNR, SPACA7, ABAT, GRK6,
MAN1A1, STK38L, LOC100288728, AIFM2, HABP2, DEPDC5, HTR4, HDGFL3, SFRP2, ACAN, SLC6A6, KLHL29, SP100, ATF6, CALHM2, TMEM14A, SAMD12, BCL9, CYRIA, TNFSF13B, RNF14, MED17, C22orf31, MADD, WIPI2,
KCNV2, FHL3, NRSN1, ERC1, HEPACAM2, GSTZ1, AOAH, METTL4, CFH, ZDHHC8, DEFB122, GTSF1, COPA, PPRC1, ZNF555, CARINH, DEPTOR, RNF168, OPN5, CDH8, ATP8A1, IRF4, ZNF124, MRM3, ARHGEF11,
PGR, SCFD2, SLC13A1, POMT2, GALP, TEAD1, TOX, CBLC, OSBP2, B3GLCT, MS4A3, UBA6, GRIA4, CR2, CRHR1, IL16, FOXP1, MRPL23, OXCT1, SH3YL1, CALCR, HTRA1, NAP1L1, ZNF257, TBC1D8,
KIF16B, CABIN1, ERGIC3, HS2ST1, MAN2A1, EGLN3, GPR137B, OR2M7, PREX2, NDUFB9, CD8A, INTS9, ST3GAL1, POF1B, LENG8, SLC67A1-AS, ZNF408, CFAP43, MAMDC2, ZNRD2, LOC285768, GLRX3, BPIFB3, LOC399715, LEPR,
CWF19L2, BMPR1B, SLCO4A1, NRF1, CBLB, ZBTB38, TPP2, TXNDC11, ST6GALNAC3, TTC1, DPP9, SEMA6B, PPA2, IRF8, MEIOB, CEP152, KCNQ1, PLBD1, TNK1, GRAMD1B, SFSWAP, KCNK10, COL23A1, TTC23, NCSTN,
NKRF, HAS2, TMEM165, MELTF, SHISA9, SORCS1, ANKAR, CARMN, SPOCK1, MAML2, BSX, MYO7B, SLC38A9, MGST3, PIGR, CEP164, NDP, AFG1L, SHCBP1, CD38, MBL2, DNER, RP9P, LOC728392, SYT9,
NDUFV3, GRK3, UNC79, PRR5L, ANK2, CRAT, GNAI1, TRIM67, NAMPT, WDR33, HIPK1, CHSY3, NUDT3, GLOD4, CYP4F12, PITPNM3, MSH2, FBXO8, MIPEPP3, DLEU7, DOCK5, DTNBP1, FAM241B, FAXC, FZD3,
TTLL6, ROBO3, MLN, ROBO1, CNTFR, PAX7, MEIS1, ABTB2, PLA2G4C, TAP1, PLEKHG5, DYNC2H1, RBMS2, ST6GAL2, TSPAN16, DDX10, RNF144B, TMEM222, PKNOX1, LEMD2, WNK2, IRAK2, VPS50, LINC02914, SFTA3,
SLC25A37, ARSJ, C17orf67, TRAPPC9, GYS2, NOL10, NMT1, PAIP2B, JAKMIP2, PEMT, CD33, DCAF17, RERE, UFSP2, HUNK, CHODL, MYOCD, CLIC5, PP2D1, DELEC1, PKHD1, MAP3K4, PMS1, ADISSP, SEMA3D,
GABRB1, MSI2, ERCC6, TLK1, AADACL3, TLR1, SCNN1A, ERICH5, SRBD1, RALBP1, TTC17, CSRNP3, AUH, TBC1D20, C1QB, PLSCR3, CNTLN, SPEG, AXIN1, NUMB, ARID1A, MGAM, FAM13B, CAMK1G, ATOSA,
HLX, PVT1, STX17, PPP4R1L, CETP, ARHGAP6, KRT82, EXO1, LOXHD1, TMEM91, ELP3, FBXO32, ITPR1, SEC23B, LY6E, MTHFR, GFOD1, LOC100505841, DRD2, MVK, HPGDS, MROH2A, GNG7, RAB22A, RAI1,
CORO7, ITGAV, NQO1, ATP2C2, GHR, CIDECP1, TYW1B, ADD2, MTUS1, PRR5-ARHGAP8, THUMPD3, SGMS1, PDGFD, HCG26, PASK, ITGAM, PCK1, BFSP1, ONECUT2, ARHGAP45, DSG2, MAOB, PMEL, SYNPR, SEMA4D,
ZDHHC23, TTLL11, TRMT2B, CSN3, WDR64, CHURC1, PRIMA1, REPS2, PTPRC, INO80D, C2CD2, UBXN11, ZNF382, IGBP1, SYTL4, NUDCD1, DIRC1, HAUS4, TRPC6, ABCC9, PILRA, FGF17, MBNL1, DNAI1, IL1RAPL2,
ZNF229, AGTPBP1, CD44, PTN, AQP9, CHCHD3, LOC158435, NLGN4X, SCG5, KCNK16, GNB4, TMEM163, DMD, PPFIBP1, TEAD4, LOC284294, KLHL4, SLC25A21, GLRA2, RAB9A, UBE2R2, OR6X1, RNF144A, TCF4, FGF1,
DSC1, TUBB, CCL25, LOC400958, PART1, IVD, ACOT9, RPS9, TRIM8, CAPN9, IL21R, MGAT5B, FAF2, MRC2, TUSC3, CCND2, ATAD2, BIN3, CRIM1, SEMA3A, EHF, NLRP1, CADPS, REPIN1, ZNF185,
IQCJ, LOC645949, VCAN, ABHD17C, GRIA3, OSBPL8, CADM2, COL22A1, HDC, NRK, PTPRB, DYNC1I1, ODAM, SLC30A8, SLC4A11, ZNF365, ACR, MICAL3, SUPT3H, FER, NOS2, PALS2, GOLM2, CREB5, METTL15,
ME1, ROR1, SSTR5, NOL4, SNHG32, DNM3, BRCC3, EVA1A, NSMCE2, KRR1, CALN1, C1orf87, OTULIN, ARHGAP18, PLA2R1, ANKH, TMEM87A, UBE2H, NSMAF, SCG2, MIR99AHG, ZNF23, FAHD1, ALDH1L1, ATP6V0D2,
TRANK1, STYK1, FSTL5, ZNF839, STARD9, ATP8A2, EPCIP, GRHL2, RIT2, IL17RB, GNB1, GOLM1, HLA-F-AS1, C20orf173, ADSS2, NRG1, CRYL1, FBXO40, MBOAT1, CTNND2, FER1L6, LIPK, LOC100533997, HGSNAT, SYDE2,
CHST11, KRT83, SLC2A13, ASPH, TRIM33, KLF8, TRIM14, KALRN, CHORDC1, DCAF12, KHDRBS2, GCLC, CARS1, STX8, TGOLN2, PIK3C3, KCNAB2, BEX5, LOC646730, KIAA0753, PDLIM5, KCNT1, NEBL, GSTA3, PDE1B,
THTPA, PRPS2, APOO, MREG, RNGTT, DGKH, LOC100288181, PHF2, CDAN1, PSME4, TTC7A, GATA3, RREB1, FANCD2, YES1, AKAP7, RTN1, TBL1X, PLPPR5, ZNF271P, DNAH11, FBLN2, OR8G5, RAPGEF1, DENND6A,
ZNF208, ADGRL2, ZNF414, TSHZ3, TGFBRAP1, DNAJC6, FANCC, FOCAD, COL4A1, UPK1B, SLC17A2, GDPD2, MECP2, ELOVL6, ALAS2, FNTA, PASD1, LOC284395, ITGA4, GSTA4, PLGRKT, FAM216B, IRAG1, PLA2G2E, MAPK1,
LMBR1, IL12RB2, CHIT1, TRIM58, FGF13, CFAP96, LOC100505504, CSF1R, GRIN3B
